Organism: Homo sapiens
Source: ChEA3 tissue library, ovary
Content: genes co-expressed with the factor in samples of this tissue

Co-expressed genes (300):
PLXNB2, LRP1, SRCAP, RAPGEF1, PLXND1, MTCL2, ADAMTS2, TET3, ZNF75A, CTC1, CYBC1, PLEKHM2, MECP2, MYO9B, SKI, MEF2D, MAU2, SETD1B, FCGR2A, NCOR2, SLC35E2B, STAB1, RNF44, PPL, PRKD2,
RNPEPL1, PLXNA1, AHDC1, PRR12, PLXNB1, GRK2, MAPK9, LZTR1, GAA, PRMT2IP, MAN2B2, FOXK1, KMT2D, TYMP, CDC5L, CSKMT, SCAND3, RAI1, FAM53B, MGAT3, TMC5, KMT2B, SLC12A7, HES7, TMEM127,
SPON2, HDAC4, FURIN, MYO15B, HERC2, FBLN2, RAB43, RBM14-RBM4, CLSTN1, TNFRSF14, AC016739.2, NLRC5, SPTBN2, SBF1, ZMIZ1, EP400, ATP13A1, CCDC88C, TBC1D17, D2HGDH, DAB2IP, DENND4B, ADRA2A, MEGF6, PACS2,
PARP10, HDAC7, HDAC5, COL16A1, CTDSP1, GAK, TBC1D16, UPF1, MLLT6, BRD4, KANSL1, CST3, ABTB1, H6PD, ATP13A2, PCGF3, UNC93B1, ADCY9, TRRAP, PCNX3, NDST2, STAT5A, PKN1, TMC8, VEGFB,
COL6A2, ULK1, NFATC1, ITGB2, SLC38A10, NOP56, SH3TC1, SNED1, KDM6B, AKNA, HNRNPA1L3, KHNYN, OBSCN, UNC5B, CLDN3, LAMB2, KLHL26, RBM38, SETD1A, TBC1D10C, CTDSP2, NOTCH1, ARHGAP45, VWA1, PRDM15,
FBXL14, CDC42BPB, WFS1, TBC1D22A, ATP2A3, TECPR1, DGKQ, AEBP1, DGCR2, MN1, H2BP1, ZNF710, AGRN, PTK2B, PIGL, CLDN5, ZNF512B, CAMKK2, LRP10, SPEN, TESK1, WDR74, MIB2, RORA, TAF1D,
GTPBP1, CTBP1, SLC45A4, RALGDS, LEMD2, CHFR, RHBDF2, NLRC3, COL6A1, ZBTB7B, HCFC1, ARRDC2, ZBED1, TMEM63A, CELSR1, HTT, CORO1A, PRRC2B, BAZ2A, CLEC16A, ITGAL, CSK, TNFRSF1A, MTMR3, KDM4B,
ANO9, NRROS, ABCC1, SCNN1D, MLXIP, MICAL1, MGAT4B, FAM20C, DPP9, MNT, TMEM129, ZNRF3, PGAP6, DIP2A, PTPRCAP, SASH3, ZZEF1, DNAJC5, JMJD7-PLA2G4B, NISCH, ARHGEF10L, CICP14, RNF31, LIMS2, PRPF40B,
MED16, ADCY7, BRD1, ARHGEF17, AC127070.1, UBAP2L, ADGRA2, LRP5, VPS18, ARID1A, SEPTIN1, DTX2P1, PKD1P1, TAS1R3, RASSF10, GSE1, CSNK1D, TNK2, TNS2, CRTC3, MXD4, GPR153, LRP3, GIGYF1, HYAL2,
MYO1G, CD79A, IKZF1, CASKIN2, SIK2, CD7, JAK3, EP300, GPR68, WDTC1, TRAPPC9, CLPTM1, IGHA1, IGHG3, CUL9, PPP1R26P1, MAN2C1, UBA7, LENG8, SNX18, EHMT1, HINT3, NKD1, INF2, ATP9A,
FGFRL1, TBC1D9B, ZAP70, RUNX1, ASPNAT, PSD4, FAAP100, PKD1P6, TMEM94, EPPK1, SDHAP2, ITGB4, ITPKB, CABIN1, GGA2, LIMD2, SOX12, ABCA2, ADAMTSL2, AC007192.4, CSNK1G2P1, PTPRF, VPS51, HELZ2, TYK2,
FCGRT, NHSL2, ARVCF, RGS12, SLC15A3, ESCO1, FMNL1, LTBP3, ZNF446, PHRF1, KIAA2013, NHSL3, IGLV1-51, MICALL2, MARF1, GMPPB, ZNF776, VANGL2, FAM193A, FMNL3, ZER1, ZXDC, LAMA5, ELN, ARHGEF11

Transcription factor: KLF13 (KLF transcription factor 13)
